Organism: Mus musculus
Source: Mouse Genome Informatics, Mammalian Phenotype annotations of single-gene genotypes

Genes whose perturbation gives this phenotype (216):
- Abcb4: Abcb4<tm1Bor>/Abcb4<tm1Bor> PMID:25478810
- Abcc4: Abcc4<tm1Kruh>/Abcc4<tm1Kruh> PMID:17210706
- Acer1: Acer1<tm1(KOMP)Vlcg>/Acer1<tm1(KOMP)Vlcg> PMID:29056331
- Actn4: Actn4<tm1Mrpk>/Actn4<tm1Mrpk> PMID:12782671
- Adam17: Adam17<m1Btlr>/Adam17<m1Btlr> PMID:21041656
- Adcyap1: Adcyap1<tm1Nms>/Adcyap1<tm1Nms> PMID:11579206
- Adh1: Adh1<tm2Gdu>/Adh1<tm2Gdu> PMID:11836246
- Ahr: Ahr<tm1Gonz>/Ahr<tm1Gonz> PMID:9396142
- Aire: Aire<tm1Mand>/Aire<tm1.1Doi> PMID:18414681
- Akr1b1: Akr1b1<tm1Tona>/Akr1b1<tm1Tona> PMID:11032718
- Aloxe3: Aloxe3<tm1.2Krie>/Aloxe3<tm1.2Krie> PMID:22832496
- Anxa1: Anxa1<tm1Rjf>/Anxa1<tm1Rjf> PMID:18802107
- Apln: Apln<tm1Ntak>/Apln<tm1Ntak> PMID:18200044
- Aprt: Aprt<tm1Jat>/Aprt<tm1Jat> PMID:8643571
- Aqp2: Aqp2<tm1(AQP2)Suc>/Aqp2<+> PMID:16968783
- Asah1: Asah1<tm1Medin>/Asah1<tm1Medin> PMID:23681708; Asah1<tm1.2Geno>/Asah1<tm1.2Geno> PMID:29908121
- Atp2b1: Atp2b1<Tg(Thy1-CHMP2B*)1Rene>/Atp2b1<+> PMID:27329763
- Atp7a: Atp7a<Mo-ms>/Y
- Atxn7: Atxn7<tm1Hzo>/Atxn7<+> PMID:22002997
- Bag3: Bag3<tm1.1Jhl>/Bag3<tm1.1Jhl> PMID:18840758
- Bcr: Bcr<tm1Hkp>/Bcr<tm1Hkp> PMID:7889565
- Bcs1l: Bcs1l<tm1.1Levp>/Bcs1l<tm1.1Levp> PMID:21274865
- Bdnf: Bdnf<tm1Jben>/Bdnf<+> PMID:16478623
- Bicd2 (BICD cargo adaptor 2): Bicd2<tm1.1Hgrd>/Bicd2<tm1.1Hgrd> PMID:24614806
- Bmal1: Bmal1<tm1Bra>/Bmal1<tm1Bra> PMID:15739187
- Btd: Btd<tm1Bwol>/Btd<tm1Bwol> PMID:21051254
- Cav1: Cav1<tm1Mls>/Cav1<tm1Mls> PMID:22326219
- Ccdc3: Ccdc3<tm1Ish>/Ccdc3<tm1Ish> PMID:25605713
- Ccdc88a: Ccdc88a<tm1Mat>/Ccdc88a<tm1Mat> PMID:18264090; Ccdc88a<tm3.1Mat>/Ccdc88a<tm3.1Mat> PMID:21632933
- Ccdc88c: Ccdc88c<tm1Mat>/Ccdc88c<tm1Mat> PMID:22643886
- Ccr2: Ccr2<tm1Mae>/Ccr2<tm1Mae> PMID:10843684
- Cd151: Cd151<tm1Nki>/Cd151<tm1Nki> PMID:17015618
- Cdkn2c: Cdkn2c<tm1Yxi>/Cdkn2c<tm1Yxi> PMID:9744866
- Cers1: Cers1<fln>/Cers1<fln> PMID:21625621
- Cetn2: Cetn2<tm1.1Wbae>/Y PMID:24790208
- Cftr: Cftr<tm1Bay>/Cftr<tm1Bay> PMID:7505691; Cftr<tm1Hsc>/Cftr<tm1Hsc> PMID:8589719
- Chchd10: Chchd10<em8Lutzy>/Chchd10<em8Lutzy> PMID:30877432; Chchd10<em8Lutzy>/Chchd10<+> PMID:30877432
- Chd2: Chd2<Gt(RRBO46)Byg>/Chd2<+> PMID:19137022
- Chordc1: Chordc1<tm1Mbra>/Chordc1<+> PMID:25678499
- Chrm3: Chrm3<tm1Jwe>/Chrm3<tm1Jwe> PMID:11242080
- Cldn1: Cldn1<tm1Sts>/Cldn1<tm1Sts> PMID:11889141
- Cnp: Cnp<tm1(cre)Kan>/Cnp<tm1(cre)Kan> PMID:12590258
- Cntn1: Cntn1<tm1Brns>/Cntn1<tm1Brns> PMID:10595523
- Col19a1: Col19a1<tm1Rmz>/Col19a1<tm1Rmz> PMID:15302855; Col19a1<tm2Rmz>/Col19a1<tm2Rmz> PMID:15302855
- Col5a3: Col5a3<tm1Dgr>/Col5a3<tm1Dgr> PMID:21293061
- Coq9: Coq9<tm1.1Lcl>/Coq9<tm1.1Lcl> PMID:23255162
- Ctsc: Ctsc<tm1Ley>/Ctsc<tm1Ley> PMID:14966572
- Ctsf: Ctsf<tm1Hap>/Ctsf<tm1Hap> PMID:16508006
- Cyld: Cyld<tm1Lex>/Cyld<tm1Lex> PMID:17053834
- Cyp4f39: Cyp4f39<em1Akih>/Cyp4f39<em1Akih> PMID:31356814
- Dgat2 (diacylglycerol O-acyltransferase 2): Dgat2<tm1Far>/Dgat2<tm1Far> PMID:14668353
- Dguok: Dguok<tm1.1Anka>/Dguok<tm1.1Anka> PMID:31127938
- Dmbx1: Dmbx1<tm1Sse>/Dmbx1<tm1Sse> PMID:17873059
- Dnajc5: Dnajc5<tm1Sud>/Dnajc5<tm1Sud> PMID:16269331
- Dsg3 (desmoglein 3): Dsg3<tm1Stan>/Dsg3<tm1Stan> PMID:9166409
- Dusp1: Dusp1<tm1Brv>/Dusp1<tm1Brv> PMID:20483921
- E330023G01Rik: E330023G01Rik<Tn(pb-Act-RFP)1.1Zhu>/E330023G01Rik<Tn(pb-Act-RFP)1.1Zhu> PMID:24565867
- Eef1a2: Eef1a2<wst>/Eef1a2<wst>
- Egfr: Egfr<tm1Rdk>/Egfr<tm1Rdk> PMID:7630400; Egfr<Vel>/Egfr<+> PMID:21041656
- Egr2: Egr2<tm1Pch>/Egr2<tm1Pch> PMID:7903221; Egr2<tm2Jmi>/Egr2<tm2Jmi> PMID:19244508
- Elovl4 (ELOVL fatty acid elongase 4): Elovl4<tm1Kzh>/Elovl4<tm1Kzh> PMID:17304340; Elovl4<tm2Kzh>/Elovl4<tm2Kzh> PMID:17304340
- Eng: Eng<tm1Mle>/Eng<+> PMID:10562296
- Enpp1: Enpp1<ttw-Ham>/Enpp1<ttw-Ham> PMID:24770645
- Ereg: Ereg<tm1Dwt>/Ereg<tm1Dwt> PMID:15456865
- Fah: Fah<tm1Mgo>/Fah<tm1Mgo> PMID:10518553; Fah<tm1Mgo>/Fah<tm1Mgo> PMID:18598944
- Fgl2: Fgl2<tm1Pam>/Fgl2<tm1Pam> PMID:18097026
- fm: fm/fm
- Fndc4: Fndc4<tm1.1Mabo>/Fndc4<tm1.1Mabo> PMID:27066907
- Foxf1 (forkhead box F1): Foxf1<em1Vvk>/Foxf1<+> PMID:31199666
- Foxp3: Foxp3<tm3(HBEGF/GFP)Ayr>/Foxp3<tm3(HBEGF/GFP)Ayr> PMID:17136045
- Fshr: Fshr<tm1Saco>/Fshr<tm1Saco> PMID:11459817
- Fzd4: Fzd4<tm1Nat>/Fzd4<tm1Nat> PMID:11425903
- Gabra1 (gamma-aminobutyric acid type A receptor subunit alpha 1): Gabra1<tm1.1Geh>/Gabra1<tm1.1Geh> PMID:22812724
- Galc: Galc<twi>/Galc<twi> PMID:21389217
- Gan: Gan<tm1Yany>/Gan<tm1Yany> PMID:16565160
- Gbp2b: Gbp2b<tm1Tigm>/Gbp2b<tm1Tigm> PMID:21551061
- Gcdh: Gcdh<tm1Dmk>/Gcdh<tm1Dmk> PMID:28545977
- Gnai2: Gnai2<tm1Lbi>/Gnai2<tm1Lbi> PMID:8613481
- Golm1: Golm1<Gt(KST273)Byg>/Golm1<Gt(KST273)Byg> PMID:18830387
- Gstz1: Gstz1<tm1Pgb>/Gstz1<tm1Pgb> PMID:15277241
- Gt(ROSA)26Sor: Gt(ROSA)26Sor<tm1(H1/tetO-RNAi:Fxn)Dhg>/Gt(ROSA)26Sor<+> PMID:29257745; Gt(ROSA)26Sor<tm1.1(CAG-SPAST*C448Y)Baas>/Gt(ROSA)26Sor<tm1.1(CAG-SPAST*C448Y)Baas> PMID:30520996; Gt(ROSA)26Sor<tm1.1(CAG-SPAST*C448Y)Baas>/Gt(ROSA)26Sor<+> PMID:30520996
- Gulo: Gulo<tm1Mae>/Gulo<tm1Mae> PMID:10639167
- Hamp: Hamp<tm1Svl>/Hamp<tm1Svl> PMID:16574947
- Hat1: Hat1<tm1.1Mrpa>/Hat1<+> PMID:31290578
- Hexa: Hexa<tm1Grv>/Hexa<tm1Grv> PMID:14972652
- Hexb (hexosaminidase B): Hexb<tm1Rlp>/Hexb<tm1Rlp> PMID:23028353
- Hip1: Hip1<tm3Tsr>/Hip1<tm3Tsr> PMID:14998932; Hip1<tm5.1(HIP1)Tsr>/Hip1<tm5.1(HIP1)Tsr> PMID:30224518
- Hoxc13: Hoxc13<tm1Mrc>/Hoxc13<tm1Mrc> PMID:9420327; Hoxc13<tm2Mrc>/Hoxc13<tm2Mrc> PMID:9420327
- Hprt1: Hprt1<tm1(Ins2-HBEGF)Herr>/Y PMID:20364121
- Hpse2: Hpse2<Gt(OST411605)Lex>/Hpse2<Gt(OST411605)Lex> PMID:25510506
- Hrc: Hrc<tm1Blk>/Hrc<tm1Blk> PMID:17030629
- Htt: Htt<tm2Detl>/Htt<tm2Detl> PMID:17715336; Htt<tm2Detl>/Htt<+> PMID:25609071; Htt<tm5Detl>/Htt<+> PMID:28927719
- Id2 (inhibitor of DNA binding 2): Id2<tm1Mais>/Id2<tm1Mais> PMID:19217292
- Id4: Id4<tm1Fsky>/Id4<tm1Fsky> PMID:15882580
- Ighmbp2: Ighmbp2<nmd-2J>/Ighmbp2<nmd-2J> PMID:15069027
- Ikbke: Ikbke<tm1Tman>/Ikbke<tm1Tman> PMID:17332413
- Il18bp: Il18bp<tm1.1(KOMP)Vlcg>/Il18bp<tm1.1(KOMP)Vlcg> PMID:29295842
- Il1r1: Il1r1<tm1Imx>/Il1r1<tm1Imx> PMID:11994477
- Il2rb: Il2rb<tm1Mak>/Il2rb<tm1Mak> PMID:7770771
- Il4ra (interleukin 4 receptor, alpha): Il4ra<tm1Fbb>/Il4ra<tm1Fbb> PMID:15142530
- Irs2: Irs2<tm1Mfw>/Irs2<tm1Mfw> PMID:18288891
- jb: jb/jb
- Jhy: Jhy<Tg(Dlk1-lacZ)#aJvs>/Jhy<Tg(Dlk1-lacZ)#aJvs> PMID:23906841
- Kcnj8: Kcnj8<em1Nich>/Kcnj8<em1Nich> PMID:30089727
- Kcnq1ot1: Kcnq1ot1<tm1Tilg>/Kcnq1ot1<+> PMID:16702402
- Kitl: Kitl<Sl>/Kitl<Sl-d> PMID:319242
- Krt1: Krt1<tm1Tmm>/Krt1<tm1Tmm> PMID:23132931
- Lepr: Lepr<db-3J>/Lepr<db-3J> PMID:6993269; Lepr<db>/Lepr<db> PMID:15309293; Lepr<db-5J>/Lepr<db-5J> PMID:16123339
- Lmna (lamin A): Lmna<tm1Lgf>/Lmna<+> PMID:16862216; Lmna<tm3Lgf>/Lmna<tm3Lgf> PMID:18769635; Lmna<tm1.1Otin>/Lmna<tm1.1Otin> PMID:22030750; 4 more
- Lrfn2: Lrfn2<tm1.1Jaru>/Lrfn2<tm1.1Jaru> PMID:28604739
- Ltb: Ltb<tm1Kpf>/Ltb<tm1Kpf> PMID:20226692
- Matr3: Matr3<em1Tcp>/Matr3<em1Tcp> PMID:33082323
- Mchr1: Mchr1<tm1Yush>/Mchr1<tm1Yush> PMID:12072376
- Mdga2: Mdga2<Tg(Prnp-PFN1*G118V)838Kiaei>/Mdga2<+> PMID:28040732
- Mecom: Mecom<tm2.2Aspe>/Mecom<tm2.2Aspe> PMID:24586749
- Mecp2: Mecp2<tm1.1Bird>/Y PMID:11242117; Mecp2<tm1.1Bird>/Mecp2<tm1.1Bird> PMID:11242117; Mecp2<tm1Pplt>/0 PMID:16467389; 1 more
- Mex3a: Mex3a<tm1.1(KOMP)Vlcg>/Mex3a<tm1.1(KOMP)Vlcg> PMID:32052574
- Mlxipl: Mlxipl<tm1Kuy>/Mlxipl<tm1Kuy> PMID:29669261
- Mmp7 (matrix metallopeptidase 7): Mmp7<tm1Lmm>/Mmp7<tm1Lmm> PMID:17617617
- Mmut: Mmut<tm1.1Mrb>/Mmut<tm1.1Mrb> PMID:27519416; Mmut<tm1Pai>/Mmut<tm1.1Mrb> PMID:27519416
- mn: mn/mn
- Mpzl3: Mpzl3<rc>/Mpzl3<rc> PMID:15482472
- Naglu: Naglu<tm1Efn>/Naglu<tm1Efn> PMID:10588735
- Nav2: Nav2<Gt(OST125046)Lex>/Nav2<Gt(OST125046)Lex> PMID:15158073
- Ndufs6: Ndufs6<Gt(AR0138)Wtsi>/Ndufs6<Gt(AR0138)Wtsi> PMID:22474353
- Nfe2l2 (nuclear factor, erythroid derived 2, like 2): Nfe2l2<tm1Mym>/Nfe2l2<tm1Mym> PMID:15208274
- Nfix: Nfix<tm1Aes>/Nfix<tm1Aes> PMID:17353270; Nfix<tm1.1Rmg>/Nfix<tm1.1Rmg> PMID:18477394
- Nfkb2: Nfkb2<tm1Brv>/Nfkb2<tm1Brv> PMID:9314550
- Ninj2: Ninj2<em1Cqxu>/Ninj2<em1Cqxu> PMID:36504350
- Nipal4: Nipal4<tm1Akih>/Nipal4<tm1Akih> PMID:29174370
- Nod2: Nod2<tm1Mka>/Nod2<tm1Mka> PMID:15692052
- Npc1: Npc1<m1N>/Npc1<m1N> PMID:18160655; Npc1<nmf164>/Npc1<nmf164> PMID:22048958; Npc1<m1N>/Npc1<m1N> PMID:15071184; 8 more
- Npc2: Npc2<tm1Plob>/Npc2<tm1Plob> PMID:15071184
- Nr3c2: Nr3c2<tm1Gsc>/Nr3c2<tm1Gsc> PMID:9689096
- Nras: Nras<tm1.1Emfu>/Nras<tm1.1Emfu> PMID:22876308
- Nrg1: Nrg1<tm1Cbm>/Nrg1<+> PMID:15833803
- Otc: Otc<spf>/Y PMID:8750014
- Park7: Park7<tm1Cai>/Park7<tm1Cai> PMID:18187333
- Pcdha9: Pcdha9<em1Zhxu>/Pcdha9<em1Zhxu> PMID:38467605; Pcdha9<em2Zhxu>/Pcdha9<em2Zhxu> PMID:38467605
- Pdss2: Pdss2<kd>/Pdss2<kd> PMID:5098070
- Pdyn: Pdyn<tm1(cre)Czer>/Pdyn<tm1(cre)Czer> PMID:17456788
- Pfdn1: Pfdn1<Gt(GTR1.3)1Rul>/Pfdn1<Gt(GTR1.3)1Rul> PMID:18566413
- Pglyrp1: Pglyrp1<tm1Rdz>/Pglyrp1<tm1Rdz> PMID:20709292
- Pglyrp2: Pglyrp2<tm1Rdz>/Pglyrp2<tm1Rdz> PMID:20709292
- Pglyrp3 (peptidoglycan recognition protein 3): Pglyrp3<tm1Rdz>/Pglyrp3<tm1Rdz> PMID:20709292
- Pglyrp4: Pglyrp4<tm1Rdz>/Pglyrp4<tm1Rdz> PMID:20709292
- Pi4k2a: Pi4k2a<Gt(AK0094)Wtsi>/Pi4k2a<Gt(AK0094)Wtsi> PMID:19581584
- Pik3cb: Pik3cb<tm1.1Jdo>/Pik3cb<tm1.1Jdo> PMID:23706742
- Pik3cg: Pik3cg<tm1Dwu>/Pik3cg<tm1Dwu> PMID:18250413
- Pkd1: Pkd1<tm1.1Fqi>/Pkd1<tm1.1Fqi> PMID:18003909
- Pkp1: Pkp1<tm2d(KOMP)Wtsi>/Pkp1<tm2d(KOMP)Wtsi> PMID:27033150
- Pla2g6: Pla2g6<tm1Tsu>/Pla2g6<tm1Tsu> PMID:18305254; Pla2g6<m1Sein>/Pla2g6<m1Sein> PMID:19893029; Pla2g6<m1J>/Pla2g6<m1J> PMID:22442204
- Plg: Plg<tm1Jld>/Plg<tm1Jld> PMID:8929539
- Pnpla7 (patatin-like phospholipase domain containing 7): Pnpla7<tm1.2Murm>/Pnpla7<tm1.2Murm> PMID:36719796
- Polg: Polg<tm1.1Lrsn>/Polg<tm1.1Lrsn> PMID:15164064; Polg<tm1Prol>/Polg<tm1Prol> PMID:16020738
- Pou4f3: Pou4f3<tm1.1(HBEGF)Jsto>/Pou4f3<+> PMID:23100430
- Prf1: Prf1<tm1Sdz>/Prf1<tm1Sdz> PMID:23160464
- Prnp: Prnp<em2.1(Prnp*D178N)Jwat>/Prnp<em2.1(Prnp*D178N)Jwat> PMID:39087478; Prnp<em3.1(Prnp*E200K)Jwat>/Prnp<em3.1(Prnp*E200K)Jwat> PMID:39087478
- Prx: Prx<tm1Brp>/Prx<tm1Brp> PMID:10839370
- Psap: Psap<tm1Ggb>/Psap<tm1Ggb> PMID:17353235; Psap<tm4.1Ggb>/Psap<tm4.1Ggb> PMID:23446636
- Ptgs2: Ptgs2<tm1Unc>/Ptgs2<tm1Unc> PMID:10683376
- Pura (purine rich element binding protein A): Pura<tm1Herm>/Pura<tm1Herm> PMID:22010047
- Pycr2: Pycr2<tm1.1Brre>/Pycr2<tm1.1Brre> PMID:32330411
- Rab27a: Rab27a<ash>/Rab27a<ash> PMID:23160464
- Rbm38: Rbm38<tm1.1Xch>/Rbm38<tm1.1Xch> PMID:25512531
- Rgn: Rgn<tm1Aish>/Y PMID:16585534
- Rhbdf1: Rhbdf1<tm1.1Mfm>/Rhbdf1<tm1.1Mfm> PMID:23969955
- Rigi: Rigi<tm1Zgwg>/Rigi<tm1Zgwg> PMID:17893708
- Rnd3: Rnd3<Gt(OST364657)Lex>/Rnd3<Gt(OST364657)Lex> PMID:21552537
- Rorc: Rorc<tm1Litt>/Rorc<tm1Litt> PMID:20226692
- Rrm2b (ribonucleotide reductase M2 B (TP53 inducible)): Rrm2b<em1Mem>/Rrm2b<em1Mem> PMID:32876667; Rrm2b<em2Mem>/Rrm2b<em2Mem> PMID:32876667
- Scgb1a1: Scgb1a1<tm1Abm>/Scgb1a1<tm1Abm> PMID:9162006
- Scn1a (sodium channel, voltage-gated, type I, alpha): Scn1a<tm1Kzy>/Scn1a<tm1Kzy> PMID:17537961; Scn1a<tm1.1Aesc>/Scn1a<tm1.1Aesc> PMID:20100831; Scn1a<tm2.2Kzy>/Scn1a<tm2.2Kzy> PMID:23922229
- Scn2a: Scn2a<tm1Mml>/Scn2a<tm1Mml> PMID:10827969
- Scnn1g: Scnn1g<tm1Bhk>/Scnn1g<tm1Bhk> PMID:9788978
- Sdr9c7: Sdr9c7<em1Maak>/Sdr9c7<em1Maak> PMID:31671075
- Sele (selectin, endothelial cell): Sele<tm1Alb>/Sele<tm1Alb> PMID:9329976
- Selp: Selp<tm1Bay>/Selp<tm1Bay> PMID:9329976
- Serpine1: Serpine1<tm1Mlg>/Serpine1<tm1Mlg> PMID:15869599
- Sftpc: Sftpc<tm1Swg>/Sftpc<tm1Swg> PMID:12519727
- Sftpd: Sftpd<tm1Jhf>/Sftpd<tm1Jhf> PMID:11698462
- Sharpin: Sharpin<cpdm>/Sharpin<cpdm> PMID:8774148
- Slc12a1: Slc12a1<urehr3>/Slc12a1<urehr3> PMID:20219826
- Slc4a1 (solute carrier family 4 (anion exchanger), member 1): Slc4a1<tm1Llp>/Slc4a1<tm1Llp> PMID:17409310
- Slc6a19: Slc6a19<tm1Dgen>/Slc6a19<tm1Dgen> PMID:21636576
- Slc7a7: Slc7a7<Gt(OST41878)Lex>/Slc7a7<Gt(OST41878)Lex> PMID:17376816
- Spg11: Spg11<Gt(EUCE0085f05)Hmgu>/Spg11<Gt(EUCE0085f05)Hmgu> PMID:26284655
- Stx11: Stx11<tm1.2Ics>/Stx11<tm1.2Ics> PMID:23160464
- Tardbp: Tardbp<tm3.1Ckjs>/Tardbp<+> PMID:31964415
- Tcirg1: Tcirg1<oc>/Tcirg1<oc> PMID:3998439
- Terc: Terc<tm1Rdp>/Terc<tm1Rdp> PMID:12505991
- Tet2: Tet2<Gt(AN0709)Wtsi>/Tet2<Gt(AN0709)Wtsi> PMID:21723201; Tet2<Gt(AN0709)Wtsi>/Tet2<+> PMID:21723201
- Timp1: Timp1<tm1Pds>/Timp1<tm1Pds> PMID:15947421
- Tlr2: Tlr2<tm1Kir>/Tlr2<tm1Kir> PMID:17408640
- Tnfaip8l2: Tnfaip8l2<tm1Yhcn>/Tnfaip8l2<tm1Yhcn> PMID:18455983
- Tnn: Tnn<tm1b(KOMP)Wtsi>/Tnn<tm1b(KOMP)Wtsi> PMID:33552067
- Tor1a: Tor1a<tm1Calak>/Tor1a<tm1Calak> PMID:27168150
- Tpmt: Tpmt<tm1Rlng>/Tpmt<tm1Rlng> PMID:17510427; Tpmt<tm1Rlng>/Tpmt<+> PMID:17510427
- Tpp2: Tpp2<tm1.1Gnie>/Tpp2<tm1.1Gnie> PMID:18362329
- Trhr: Trhr<tm1Bau>/Trhr<tm1Bau> PMID:25490146
- Trim37: Trim37<Gt(RRO307)Byg>/Trim37<Gt(RRO307)Byg> PMID:27044324
- Trp53: Trp53<tm1Tyj>/Trp53<tm1Tyj> PMID:16227443; Trp53<tm1Ldo>/Trp53<+> PMID:11780111
- Trpv5: Trpv5<m1Btlr>/Trpv5<m1Btlr>
- Tslp: Tslp<tm1Mak>/Tslp<tm1Mak> PMID:21820333
- Tubb4a: Tubb4a<em1Avan>/Tubb4a<em1Avan> PMID:32463361
- Twsg1: Twsg1<tm1Dgen>/Twsg1<tm1Dgen>
- Uchl1: Uchl1<gad>/Uchl1<gad> PMID:3340629; Uchl1<tm1Dgen>/Uchl1<tm1Dgen> PMID:22355774; Uchl1<gad-J>/Uchl1<gad-J> PMID:18771733; 1 more
- Umod: Umod<tm1Kuma>/Umod<tm1Kuma> PMID:24324041
- Vdr: Vdr<tm1Mbd>/Vdr<tm1Mbd> PMID:17962355; Vdr<tm2.1Ska>/Vdr<tm2.1Ska> PMID:23389957
- Wasf1: Wasf1<Gt(VICTR37)1Kwak>/Wasf1<Gt(VICTR37)1Kwak> PMID:12716942
- Wdr81 (WD repeat domain 81): Wdr81<nur5>/Wdr81<nur5> PMID:23595742
- Wfs1: Wfs1<tm1Koks>/Wfs1<tm1Koks> PMID:21031341
- Zfand2b: Zfand2b<tm1Otin>/Zfand2b<tm1Otin> PMID:26692333
- Zfp106: Zfp106<tm1a(KOMP)Wtsi>/Zfp106<tm1a(KOMP)Wtsi> PMID:26604141
- Zfp750: Zfp750<tm1b(EUCOMM)Wtsi>/Zfp750<tm1b(EUCOMM)Wtsi> PMID:37115925
- Zmpste24: Zmpste24<tm1Sgy>/Zmpste24<+> PMID:12235369; Zmpste24<tm1Otin>/Zmpste24<tm1Otin> PMID:11923874

Further genes annotated to more specific terms (101):
1700016L21Rik, Abcb1a, Abl1, ag, Alpl, anx, Arih2, Atp2a2, Atp8a2, Atr, Atxn1, Atxn1l, Bace1, Bcl2, bd, Bhlha15, Bub1b, C9orf72, Cacnb4, Cavin3, Cd74, Col10a1, Ctsd, Ctsl, Cux1,
Cycs, Dab1, Derl2, Dnajc11, Dst, Ednrb, Elf3, Ercc2, Fan1, Foxj1, Foxn1, Fto, Gimap5, Glb1, Gpr132, Hacd2, Hells, Hgs, Hmbs, Hmgb1, Hmox1, Hnf1a, Htr3a, Hydin, Ifit1,
Il10, Il2, Il2ra, Inha, Inhba, Inpp5d, Kif26a, Lama2, Lhx3, Lmod3, Mapt, Mbd5, Med30, Mefv, Mmp14, Mpv17, Mrpl3, Mtm1, Ncoa3, Ndfip1, Nkx2-3, nmf65, Notch3, Nr1h4, Ostm1,
Parl, Pax7, Pkp3, Plau, Ppargc1a, Pthlh, Ptprs, Rab8a, Rag2, Rb1, Relb, Ryk, Sclt1, Skil, Slc19a3, Slc40a1, Slc4a4, Sprtn, Tgfb1, Tnip1, Traf2, Trms, Trp73, Twist2, Wwox,
Zdhhc13

Phenotype: weight loss
progressive reduction of body weight below normal average for age
Identifier: MP:0001263
Parent terms: is a decreased body weight
Child terms with annotated genes: cachexia (123)
